# ARNT2 (aryl hydrocarbon receptor nuclear translocator 2)

Organism: Homo sapiens
Source: ChIP-Atlas target genes
Method: ChIP-seq peaks within 5 kb of the transcription start site, averaged over public experiments; at most 1,000 genes are listed

Genes ranked by mean peak score (504):
MTRNR2L8, MTRNR2L2, MSH3, DHFR, RGPD2, RGPD1, MTRNR2L9, MAMDC2, EMILIN2, MTRNR2L1, MTRNR2L10, COL23A1, MTRNR2L6, UNC45B, PDXDC1, CYP51A1, NBPF1, PLK3, ZSCAN25, ITFG2, PCBP3, YJU2, MED23, NBN, AAAS,
NDUFB3, HYCC2, ZNG1A, MAN2C1, TIPARP, TMEM87A, POLG, GANC, PPP1R11, GTPBP10, ZNG1F, ZNG1E, ZNG1C, SWSAP1, DDX41, RAPGEF3, GSTA4, NDUFS3, KBTBD4, CCDC200, CAPN10, SCAND1, CALCOCO1, ANKRD18A, BBS9,
VPS39, UTP18, MBTD1, ZDHHC17, RPL29, DMXL2, MARK2, SPAM1, MST1, ERICH4, DMAC2, ARRDC4, SPAAR, HELB, TSLIG1, SMIM15, RBBP4, KLHL7, FAM3B, ZNF444, KNTC1, MTBP, MRPL13, METTL1, EEF1AKMT3,
CYP27B1, TMEM242, RBM48, PEX1, ILF2, SP1, LYPD3, RDH5, POLR3B, ITGA7, BORCS7, BLOC1S1, ATP5F1B, STAT2, SRCAP, RBM28, PSME3, NME7, MRPS33, LOC730183, BLZF1, APOF, YARS2, PPIP5K2, GIN1,
CTDSPL2, SSBP1, LNPEP, GTF2H2C_2, GTF2H2, FRG2, DDX11, VTA1, TFCP2, NMBR, ATF7IP, SNX11, NUP107, SLC16A11, SHF, ZNF576, PRPSAP1, IRGQ, TGOLN2, PLEKHM3, HEXIM2, SLC39A4, NDUFS7, CPSF1, EVI5,
CLPTM1, CLDN12, BAG6, ATG5, APOM, ALG10B, SUPT7L, SLC4A1AP, ZFYVE19, TDRKH, SERPIND1, DNAJC17, DDX42, CDIPT, CCDC47, ZBTB3, LOC730098, CHMP7, CDK13, CCL27, MBD4, IFT122, HEXA, DLD, ADPRHL1,
ADGRE5, ZCWPW1, WDR74, TUFM, SH2B1, RPL5, MEPCE, ESR2, DHX8, CAND1, TBC1D15, FRMD5, FBXO22, CDK12, UTP11, UFC1, TXNL4B, SLC24A1, SERPINI1, PDCD10, INTS14, DHX38, BMF, UBP1, TRIP4,
HDAC4, GTF2H2C, DOHH, CCNI, WDR76, TMEM222, SLF2, MYO1E, MFAP1, MAP2K2, ZC3HC1, NDUFA9, MED1, CCDC28A, AKAP3, FDXACB1, TSLIG3B, CFAP68, BUB1B, BRAP, ATF7-NPFF, ATF7, ACAD10, RRP9, PARP3,
LOC101928764, ATP5MC2, ZNF775, SNRPD3, S100A13, PPIL1, NAGK, GUCD1, CHTOP, C6orf89, YEATS4, UBE3B, RNF103-CHMP3, RMND5A, REXO5, PSMD3, PSMA6, MDM4, ERI2, CNPY2, AARS2, WDTC1, TMCO6, SECISBP2L, SCGB1C2,
CLSTN1, ZBTB26, SNRPE, NCOA7, CNOT1, PWWP2A, KLHL20, TMEM170A, NASP, KGD4, UTP23, RAB5B, PPP2R5A, HSD17B4, AMHR2, AIP, MSH2, SLC25A44, RFC2, MRPL10, LRRC46, DCTN4, CPEB4, TMEM52, MRM1,
MEA1, KLHDC3, FAM133B, CALML6, UQCC6, TCTN1, RNF216, RABGEF1, LAMA3, CUL5, VPS4B, RAD51AP1, PFDN5, OS9, MYG1, GNAI3, GABPB1, CDK7, FERRY3, STMN3, SAMD4B, RTEL1, RINT1, MPV17L2, LMBR1,
METTL13, ARIH1, VAMP1, SNAPC5, SERF2, PSMD9, PGBD4, NPAT, MTMR14, KNL1, KDM3A, IGSF9, HPD, EMC7, ATM, SRGAP2, SELENOT, RUMY1, DRG2, CLIP2, TBCE, PREPL, NDUFAF1, IP6K1, GHDC,
DPH5, DIABLO, CAMKMT, AQR, METTL2A, MCIDAS, ATG9B, ABCB8, PIGO, PDCD11, ING4, ATP5MK, ARL6IP1, XRCC5, NUDT9, NCAPD2, MRPL51, LUC7L2, LTB4R2, LTB4R, FMC1-LUC7L2, FMC1, CXXC1, COPS7A, CIDEB,
ZNG1B, ALG10, TTC14, PHOSPHO2, NUP42, LMBR1L, CCDC38, CFAP210, AMDHD1, TES, PCOTH, MRPS22, MIPEP, L2HGDH, DMAC2L, CFAP69, RBSN, RAD52, PPP2R3B, NFU1, NECAP2, LMAN2, DUX4, ZNF384, TLCD1,
TIMP4, PRKRIP1, PKD1, NEK8, METTL2B, EDEM2, TMBIM6, PRR13, PNPLA8, ZNF789, KMO, COX7C, TTK, TSSC4, RPL36AL, MGAT2, TESK1, TENT4A, SDHAF3, MARCHF9, M6PR, KLRG1, CDK4, BORCS5, ZDHHC5,
TNPO3, TDG, STXBP3, RPL24, RNF31, PSME2, PARK7, LARS1, ELP5, EIF2S1, DTWD2, CTSH, CTDNEP1, CCDC146, ATP6V1D, ZMYND10, TMEM69, RPRD2, RPLP0, PIH1D2, PDCD6IP, NPRL2, NKAPD1, GPBP1L1, FUCA1,
CYB561D2, CGRRF1, TTC8, INTS4, GNL2, DDX23, SNX16, MTFR1L, KLHL27, CLNS1A, AP3S2, ABCC10, ZBTB4, SLC35G6, SF3A3, SEC11A, POLR2A, ENTPD5, EGR1, COX14, BBOF1, WDR93, PMPCB, PHF5A, PEX11A,
PAAF1, INTS13, FGFR1OP2, COPZ1, COA4, ACO2, SBNO1, LINGO1, ERCC6L2, SLC35A5, INTS7, DTL, COX6A1, ATG3, TIA1, SUGT1, SETD9, RMND1, KHSRP, COX8A, CCNG2, DCPH1, SMC3, VPS13B, USP8,
TMEM127, WHR1, DXO, CIAO1, ZFC3H1, THAP2, RNF181, PPP2R5C, ROPN1L, RIOK1, LOC101927572, CAGE1, ALKBH6, TCTN3, TAF13, TACC1, KDM7A, DHDDS, ZSCAN2, VMAC, UVRAG, TMEM91, RSL1D1, NXF1, NDUFA11,
B9D2, TRIM23, TRAPPC13, TMEM192, SHLD3, USE1, POLR2J3, C1GALT1, TNS2, TACR2, ITPKA, CFAP418, OIP5, NUSAP1, POU2F1, NGDN, LPCAT3, JRKL, CCDC82, APTX, GOSR1, YAE1, UBL7, VKORC1, SCAMP1,
VCL, SHC4, CHMP3, POU3F2
